Organism: Homo sapiens
Source: Enrichr library Virus-Host PPI P-HIPSTer 2020
Set type: human proteins that interact, or are predicted to interact, with a virus or viral protein
Resource: http://phipster.org/

Genes (55):
- AP2A1 (adaptor related protein complex 2 subunit alpha 1)
- HLA-A (major histocompatibility complex, class I, A)
- ENO1 (enolase 1)
- YWHAQ (tyrosine 3-monooxygenase/tryptophan 5-monooxygenase activation protein theta)
- ATM (ATM serine/threonine kinase)
- NFKB1 (nuclear factor kappa B subunit 1)
- YWHAE (tyrosine 3-monooxygenase/tryptophan 5-monooxygenase activation protein epsilon)
- PSMB6 (proteasome 20S subunit beta 6)
- PSMB9 (proteasome 20S subunit beta 9)
- LILRB2 (leukocyte immunoglobulin like receptor B2)
- STAT1 (signal transducer and activator of transcription 1)
- BRCA1 (BRCA1 DNA repair associated)
- APP (amyloid beta precursor protein)
- MSN (moesin)
- THBS1 (thrombospondin 1)
- CD8A (CD8 subunit alpha)
- EGFR (epidermal growth factor receptor)
- FN1 (fibronectin 1)
- STAT3 (signal transducer and activator of transcription 3)
- SQSTM1 (sequestosome 1)
- TRIM21 (tripartite motif containing 21)
- EP300 (EP300 lysine acetyltransferase)
- PIK3R1 (phosphoinositide-3-kinase regulatory subunit 1)
- SRC (SRC proto-oncogene, non-receptor tyrosine kinase)
- CTNNB1 (catenin beta 1)
- ARHGEF4 (Rho guanine nucleotide exchange factor 4)
- SFN (stratifin)
- ITGA4 (integrin subunit alpha 4)
- EZR (ezrin)
- SUMO1 (small ubiquitin like modifier 1)
- ERBB3 (erb-b2 receptor tyrosine kinase 3)
- TARS1 (threonyl-tRNA synthetase 1)
- KIR3DS1 (killer cell immunoglobulin like receptor, three Ig domains and short cytoplasmic tail 1)
- TERF1 (telomeric repeat binding factor 1)
- TRIB3 (tribbles pseudokinase 3)
- RELA (RELA proto-oncogene, NF-kB subunit)
- GRB2 (growth factor receptor bound protein 2)
- UBC (ubiquitin C)
- YWHAZ (tyrosine 3-monooxygenase/tryptophan 5-monooxygenase activation protein zeta)
- YWHAB (tyrosine 3-monooxygenase/tryptophan 5-monooxygenase activation protein beta)
- TERF2 (telomeric repeat binding factor 2)
- NPM1 (nucleophosmin 1)
- ERBB2 (erb-b2 receptor tyrosine kinase 2)
- CDK2 (cyclin dependent kinase 2)
- SUMO2 (small ubiquitin like modifier 2)
- YWHAH (tyrosine 3-monooxygenase/tryptophan 5-monooxygenase activation protein eta)
- UBD (ubiquitin like modifier D)
- GRK2 (G protein-coupled receptor kinase 2)
- B2M (beta-2-microglobulin)
- LILRB1 (leukocyte immunoglobulin like receptor B1)
- VCAM1 (vascular cell adhesion molecule 1)
- LGALS1 (galectin 1)
- CSNK2A1 (casein kinase 2 alpha 1)
- HSPA5 (heat shock protein family A (Hsp70) member 5)
- YWHAG (tyrosine 3-monooxygenase/tryptophan 5-monooxygenase activation protein gamma)

Set: Norovirus Hu/GII-4/CGMH17/2007/TW major viral capsid protein (gene: VP1)
